purine-containing compound metabolic process
Canis lupus familiaris, Gene Ontology annotations

The chemical reactions and pathways involving a purine-containing compound, i.e. any compound that contains purine or a formal derivative thereof.

Identifier: GO:0072521
Synonyms: purine and derivative metabolic process; purine-containing compound metabolism
Parent terms: is a metabolic process
Child terms with annotated genes: purine nucleobase metabolic process (15); purine nucleotide metabolic process (330); acyl-CoA metabolic process (64); coenzyme A metabolic process (16); purine nucleoside bisphosphate metabolic process (7); purine nucleoside metabolic process (29); urate metabolic process (8); purine-containing compound biosynthetic process (203); purine-containing compound catabolic process (121)
Aspect: biological process
Further genes annotated only to more specific terms: 421
Evidence codes: IEA electronic annotation

Genes annotated directly: involved in, IEA (6):
A0A8I3NY31, LOC102155863, LOC102156116, LOC483943, NME1, NME2
